short-rib thoracic dysplasia 19 with or without polydactyly
Caenorhabditis elegans, Alliance of Genome Resources disease annotations

An asphyxiating thoracic dystrophy that has material basis in compound heterozygous mutation in the IFT81 gene on chromosome 12q24.

Identifier: DOID:0080295
Synonyms: IFT81-RELATED DISORDERS; short-rib thoracic dysplasia 19 without polydactyly; SRTD19
Parent terms: is a asphyxiating thoracic dystrophy; is a autosomal recessive disease
Evidence codes: IEA electronic annotation

Associated genes (1):
- ift-81 (Intraflagellar transport protein 81 homolog): implicated via orthology, IEA based on IFT81 (Hsa)
